Gene set: FCGR activation
Species: Homo sapiens
Database: Harmonizome dataset Reactome Pathways 2014
Link: http://www.reactome.org/PathwayBrowser/#/R-HSA-2029481
Set type: pathway

Genes (47):
IGKV1-5, IGLV4-69, CD3G, IGLV7-43, LYN, SYK, IGHG3, HCK, IGLV1-44, IGLV2-18, IGLC1, IGLV5-45, IGLV1-36, IGLV5-37, IGLC6, FCGR1A, IGKV4-1, IGLV8-61, IGLV3-27, IGLV3-12, IGHV7-81, IGLV1-40, IGHG1, IGHG2, CD247,
IGLV4-60, IGLV2-23, IGLV4-3, IGHG4, IGLV3-25, IGLC3, IGLV10-54, FGR, YES1, IGLV2-11, IGLV2-33, IGKC, IGLV11-55, FCGR2A, IGLC7, IGLV7-46, IGLV3-16, FCGR3A, FYN, IGLV3-22, IGLC2, SRC
